GO term: protein prenyltransferase activity
Species: Dictyostelium discoideum
Database: Gene Ontology annotations
Description: Catalysis of the covalent addition of an isoprenoid group such as a farnesyl or geranylgeranyl group via thioether linkages to a cysteine residue in a protein.
Identifier: GO:0008318
Parent terms: is a prenyltransferase activity; is a catalytic activity, acting on a protein
Child terms with annotated genes: protein farnesyltransferase activity (2); protein geranylgeranyltransferase activity (5)
Aspect: molecular function
Evidence codes: IEA electronic annotation

Genes annotated directly: enables, IEA (6):
DDB_G0287077, DDB_G0269726, rabggtb, fntB, fntA, rabggta
